Disease: familial febrile seizures 8
Species: Drosophila melanogaster
Database: Alliance of Genome Resources disease annotations
Description: A familial febrile seizures that has material basis in heterozygous mutation in the GABRG2 gene on chromosome 5q34.
Identifier: DOID:0111298
Synonyms: familial febrile convulsions 8; FEB8; GEFS+3 familial febrile seizures 8
Parent terms: is a familial febrile seizures
Evidence codes: IEA electronic annotation

Associated genes (1):
- CG8916 (uncharacterized protein): implicated via orthology, IEA based on GABRG2 (Hsa)
